Gene set: cytosolic large ribosomal subunit (GO:0022625)
Species: Saccharomyces cerevisiae
Database: YeastEnrichr library GO Cellular Component 2018
Set type: genes annotated to a Gene Ontology cellular component

Genes (100):
RPL23A RPL14A RPL16B RPL5 CDC48 RPL42A RPL29 RPL31A RPL24A RQC1 RPL32 RPL35B RPL3 RLP7 NMD3 RPL6B RPL27B REI1 RPL24B RPL43B RPL15A RPP1B RRP14 RPL38 RPL6A
RPL11A RPL19A RPL20A RPL41B RPL18B RPL40A RPL23B RPL9A RPL19B RPL37B RPL20B RPL34A RPL14B RPL33B RPL28 RPL22B RPL4A CIC1 RPL2B RPL26A NHP2 RPL8B RPL25 RPL33A RPL22A
RPL1A UTP30 JJJ1 RPL13B RPL8A RPP1A RPL17B RPL36A RPL40B RPL30 PLM2 SNU13 RPL15B RPL36B MRPL7 RPP0 TOS4 RPL2A RPL11B RPP2A RPL34B RPL13A RPL37A RPL10 RPL42B
RPL41A RPL21B RPL16A RPL12A RPL18A RLP24 RPL21A RPL27A RPL35A RPP2B RPL1B RPL7A RPL4B LSG1 RPL17A MRPL38 ARX1 REH1 RPL39 RPL12B RPL26B RPL43A RPL7B RPL9B RPL31B
